Set: regulation of hydrogen peroxide metabolic process
Species: Danio rerio
Database: FishEnrichr library Phenotype GeneRIF
Set type: genes linked to the term through PubMed papers that mention both

Genes (12):
- cat (catalase)
- duox (dual oxidase)
- hdac6 (histone deacetylase 6)
- keap1a (kelch like ECH associated protein 1a)
- keap1b (kelch like ECH associated protein 1b)
- klf9 (KLF transcription factor 9)
- nfe2l2a (nfe2 like bZIP transcription factor 2a)
- nox1 (NADPH oxidase 1)
- per2 (period circadian clock 2)
- prdx1 (peroxiredoxin 1)
- tnfa (tumor necrosis factor a (TNF superfamily, member 2))
- tnfb (tumor necrosis factor b (TNF superfamily, member 2))
